# Top 500 down genes for SARS-CoV-2 infection in Rhesus macaques at Group 3 dose in PBMCs at 10 DPI from GSE156701

Organism: Homo sapiens
Source: Enrichr library COVID-19 Related Gene Sets 2021
Set type: gene sets from coronavirus studies: infection signatures, host interactors and screen hits
Resource: https://maayanlab.cloud/covid19/

Genes (467):
ABCC4, ABCD2, ABHD12, ABHD16B, ABHD5, ABLIM2, ABTB2, ADAM19, ADAMTS18, ADRA2A, AFTPH, AGPAT4, AKAP11, ALCAM, ALDH8A1, ALPK3, AMMECR1L, AMY2B, ANGPTL1, ANKRD11, ANKRD2, ANO10, ANO6, APC, APH1A,
APOBEC2, APPL2, ARAP3, ARHGAP12, ARHGAP24, ARHGEF2, ARL17A, ARRDC4, AS3MT, ASXL1, ATG16L1, ATG2B, ATP8B1, ATXN2, ATXN2L, B4GALT1, BACH2, BAMBI, BBS12, BICD2, BLNK, BNIPL, BRD10, BRD2, BRPF1,
BTBD7, BTG2, C2CD2L, C2CD3, C2CD5, CA5B, CAMTA2, CAPN3, CASC3, CASP8, CBFA2T3, CBX7, CCDC13, CCDC142, CCND1, CD24, CD36, CD86, CDC14B, CDC42BPB, CDH26, CDK19, CDK3, CELF3, CEP170,
CEP68, CERK, CIC, CLEC17A, CLEC9A, CLMP, CLVS1, CNR2, CNTRL, COBLL1, COL15A1, COL18A1, COL4A4, COL8A2, CPEB2, CPNE2, CPQ, CPT1A, CRAT, CRTC3, CRYBA1, CSTB, CTDP1, CWC25, CXCR4,
CYB561D1, CYB5D1, CYP20A1, CYP2D6, CYP3A5, DCLRE1C, DDX27, DENND2A, DEPTOR, DGAT2, DGKD, DGKG, DHRS4, DIDO1, DNAJC14, DNM2, DOT1L, DPP8, DST, DSTYK, DUSP18, ECM1, EML6, EPC2, EPM2AIP1,
EPS15L1, ERGIC1, ETS2, EYA3, F11R, FAM43A, FBRSL1, FBXL20, FBXO32, FBXO33, FBXO40, FBXW11, FCHO2, FCRL5, FGF9, FGGY, FKBP5, FKRP, FLCN, FOS, FSD2, FUCA1, FURIN, GAA, GAB2,
GABPA, GALC, GDF15, GDI1, GIGYF1, GLIS3, GNL3L, GPATCH2L, GPR137B, GPR180, GPR3, GSDMA, H6PD, HAUS8, HDAC9, HECW2, HELZ, HES1, HHEX, HIC2, HIP1R, HIPK3, HOXA1, HOXC4, HSD17B12,
HSPBAP1, IFNGR1, IFNLR1, IFT74, IGF2BP3, IKZF5, IL1RAP, INPP5A, INVS, IQCK, IQSEC1, IRF2BPL, ISG20L2, ITCH, ITPRIP, JARID2, KBTBD8, KDM2A, KDM3B, KDM4B, KDM6B, KIAA0040, KIAA0753, KIAA0825, KIF21B,
KLHL14, KLHL36, KMT2C, KRR1, LCA5, LENG8, LIMD1, LPAR2, LPCAT1, LRRC18, LRRC32, LUC7L3, LY6G5B, MAFK, MAML3, MANBA, MAP3K3, MAP3K9, MAPKBP1, MBD6, MDM4, MECP2, MEF2C, MEPCE, MGA,
MGME1, MGRN1, MIER2, MLXIP, MMP10, MON2, MPRIP, MSL2, MTCH1, MTCP1, MTFR1L, MTMR7, MTMR8, MYCT1, MYH10, MYH7B, MYSM1, NAT1, NEK9, NEXN, NF1, NFAM1, NFAT5, NFKBID, NGRN,
NHLRC1, NIPA2, NOD2, NPHP4, NR4A3, NUAK2, NUMA1, NXF1, OBSCN, OCIAD2, ORAI3, OSBPL10, P2RX4, P4HA3, PACS1, PAN2, PAPSS1, PAQR8, PATL2, PBRM1, PBX3, PCDHGA9, PCDHGB6, PDK4, PGAM5,
PGD, PGRMC2, PHACTR1, PHACTR4, PIAS4, PIGM, PIP5K1A, PLA2G4B, PLB1, PLCB2, PLEC, PLEKHG3, POGZ, POU2F1, PPL, PPP2R3A, PPP2R5E, PRAM1, PRDM2, PRDM8, PRODH, PSMD5, PTPDC1, PURB, PXK,
RAB11FIP2, RAB20, RABL3, RAD52, RALGPS2, RARG, RBBP5, RBM12B, RBM23, RBM33, RCBTB2, RCCD1, RCOR3, RECK, RFWD3, RHBDF1, RNASE2, RNF34, RNFT1, RRP8, RSPRY1, SAMD4B, SAP25, SCAMP4, SDC2,
SEC16A, SEMA4B, SERAC1, SERINC4, SERPINE2, SETBP1, SETDB1, SETDB2, SF1, SFT2D3, SH2B1, SH2B3, SH3BP5, SIDT2, SIGLEC10, SIPA1L1, SIPA1L3, SLC15A2, SLC15A3, SLC15A4, SLC23A2, SLC24A1, SLC24A4, SLC25A20, SLC29A3,
SLC2A10, SLC2A13, SLC30A4, SLC35E1, SLC35E3, SLC7A6, SMG1, SMPD3, SMPD4, SNX19, SNX27, SOAT2, SOX5, SP1, SPAG9, SPECC1L, SPEN, SPPL3, SPTBN5, SRRM2, SRSF12, SSX2IP, STARD9, STK11IP, STRN,
STS, STXBP6, SUFU, SYS1, SZT2, TBC1D20, TCF20, TET2, TET3, TGFBR3L, THBS3, THSD1, TIAM2, TIGD7, TK2, TKTL1, TLE1, TLE3, TLR9, TM7SF3, TM9SF2, TMCC1, TMED8, TMEM127, TMEM135,
TMEM41A, TNFRSF10A, TNRC6B, TOM1L2, TP53TG5, TPCN1, TPPP, TRAK1, TRIM44, TRIM62, TRIM8, TRIO, TSPAN33, TSTD1, TTC13, TTLL9, TUFT1, UBN2, USP36, VASH2, VASN, VAV2, VDR, WBP1L, WDFY2,
WDFY4, WDR55, WNT7B, WWC3, WWP2, XRCC2, XYLT1, YPEL2, ZBTB16, ZBTB18, ZBTB20, ZC3H10, ZFC3H1, ZFP2, ZFP62, ZFX, ZFYVE26, ZKSCAN2, ZMYM1, ZMYND8, ZNF169, ZNF235, ZNF317, ZNF347, ZNF354C,
ZNF418, ZNF445, ZNF484, ZNF555, ZNF565, ZNF596, ZNF609, ZNF646, ZNF652, ZNF75A, ZNF773, ZNF783, ZNF853, ZSWIM1, ZSWIM8, ZXDC, ZZEF1

Study: GSE156701
